# aortic smooth muscle cell

Organism: Homo sapiens
Source: Harmonizome dataset TISSUES Text-mining Tissue Protein Expression Evidence Scores
Set type: tissue
Association: protein-tissue associations from automated text-mining of biomedical literature
Measurement: association by text-mining

Genes (339):
ELN, PDGFB, JUN, IL1B, B3GALT4, MMP2, FGF2, FN1, MAPK3, NPPA, DECR1, MMP9, EDN1, AKT1, MYH11, TGFB1, APOE, IGF1, SPP1, NOX1, MYOCD, ARB2A, FOS, PSMC6, SRC,
HMOX1, MAPK14, F2R, LOX, CCND1, HBEGF, NOX4, GUCY2C, TNF, NPR1, TAGLN, PDGFA, AAAS, PXN, CALD1, MAPK8, CDK4, EDNRA, NPPC, INS, PPARG, SERPINE1, MAPK7, SOD2, KNG1,
F3, P2RY2, VCL, PRKG1, FGF1, SRF, CDK2, HYLS1, DNAH8, CCL2, TRPC6, NOS2, SMPD2, BDKRB1, KCNQ5, EGR1, SLC8A1, PTPN1, TIMP2, PTGS2, PLG, CXCL16, BGN, PPARA, RAC3,
RAC1, CAT, CDKN1A, IGF1R, PRR11, AGER, PCNA, CNN1, AVP, PTGIR, PTHLH, NOS3, AKR1B1, TBXA2R, PDGFRB, CYBA, VCAN, NPR3, NOX5, VCAM1, MMP14, SLC35G5, TIMP1, ADCY2, ALPL,
ANG, RUNX2, CTNNBIP1, ALPG, ALPP, COL21A1, THBS1, ELAVL1, HMGCR, TRPC1, MMP1, NFKBIA, HADHA, ACTG1, TFPI, ZNF266, SEBOX, LPP, CASP3, CLCN3, CALM3, CALM2, RHOBTB1, LDLR, FHL1,
CALM1, FNDC1, RRAD, MYLK, ACTB, SMAD3, MSX2, PTGS1, FBN1, ADRA1B, PRDM6, ICAM1, SYK, LARP6, TIMM44, AEBP1, JAK2, HAS2, MAP2K1, ACE, PTPN11, GJA1, SAA4, ESR1, PDE5A,
MGP, NR3C2, TRPC4, IKBKB, PSMC2, AHNAK, PLCG1, CDKN1B, STAT3, GPR68, CCN2, P2RY6, LPL, ELANE, IL1A, OGT, MAPK1, IL6, SLC29A2, TPM1, BMP2, TNC, PTH1R, MGAM, SERPINE2,
IGFBP4, LIPA, PDGFC, TP53, MFAP2, BRINP3, BTG1, ODC1, DGKA, HAS3, PAK1, TNFRSF11B, PLA2G1B, SMTN, RNASEH2A, MMP3, BGLAP, TLR4, HADHB, COL19A1, NUDT6, ITPR3, PDE4D, PTPN3, OLR1,
NTPCR, FGFR1, VEGFA, S100A12, SCARB1, CDH13, CD36, ALB, LPA, CREG1, ESR2, RPS6KB1, PLAT, CXCL8, PCNP, ITPR1, CDKN2B, GLB1, ANXA5, CCR2, PPARD, CIB1, SKI, RPS12, UCN,
CTSA, OSM, CD47, DUSP1, FMN1, NPTXR, CNOT7, AGTR1, PRKD1, KL, OIT3, IRAG1, REN, PKN1, VWF, SCARB2, PDE4A, DCN, TRPC3, ARRB2, ZRANB2, BRAP, DGKE, MMP7, KCNJ8,
VASP, CAMK2A, PPP1R14A, NCEH1, IRS1, SLC29A1, HYOU1, DGKQ, CYP26B1, NAB2, PGM5, LPXN, ATP2B1, ZNF699, UTRN, ZHX2, ORAI2, GAS6, SOD3, MAP2K3, UTS2, AHSG, CD44, SLC24A4, FHOD1,
ARHGAP35, SCPEP1, TIMP3, ARHGEF25, MYBL2, BANP, SMOC2, NFAT5, RAC2, TRAF3, CSRP2, AXL, RYR1, RAPGEF3, PLN, CASS4, NDRG4, IGFBP7, COL1A2, CDC14A, NPB, APOA1, MFAP5, SLC24A3, HIF1A,
PDE3A, AGT, SPEG, SMAD7, DNM2, GPX4, NQO1, SMAD2, MYB, BAX, PTPN12, CARD8, SERPINB1, PTH, PRAC1, NT5E, HRAS, MYLK3, HAS1, TFPI2, RYR3, KDR, COL9A3, EGFR, GSS,
THBS2, HSD11B1, MEOX1, EIF2AK3, HSPA4, ATP2A2, COL9A2, FGF13, PTK2B, ATP6AP2, ADRA1D, PTK2, GNAQ, GPX5
